Organism: Homo sapiens
Source: Harmonizome dataset Pathway Commons Protein-Protein Interactions
Set type: interacting protein
Association: protein-protein associations from low-throughput or high-throughput protein-protein interaction data
Measurement: association by data aggregation

Genes (26):
BBS10, EHF, ELF5, PNO1, POLA2, RBX1, SMAD1, WNT1, WNT10A, WNT10B, WNT11, WNT16, WNT2, WNT2B, WNT3, WNT3A, WNT4, WNT5A, WNT5B, WNT6, WNT7A, WNT7B, WNT8A, WNT8B, WNT9A,
WNT9B

Gene set: FRZB
frizzled-related protein. The protein encoded by this gene is a secreted protein that is involved in the regulation of bone development. Defects in this gene are a cause of female-specific osteoarthritis (OA) susceptibility. [provided by RefSeq, Apr 2010] (NCBI Entrez Gene Database, 2487)
Link: http://www.ncbi.nlm.nih.gov/gene/2487
